Organism: Rattus norvegicus
Source: Gene Ontology annotations
Aspect: biological process
Further genes annotated only to more specific terms: 310
Evidence codes: IBA biological aspect of ancestor; IEA electronic annotation; IEP expression pattern; ISO sequence orthology; ISS sequence or structural similarity

Genes annotated directly (10):
- Cebpa (CCAAT/enhancer binding protein alpha): involved in, IBA; IEA
- Cebpe (CCAAT/enhancer binding protein epsilon): involved in, IEP PMID:9593684; IBA
- Csf2 (colony stimulating factor 2): involved in, IBA
- Irf4 (interferon regulatory factor 4): involved in, IEA
- Irf8 (interferon regulatory factor 8): acts upstream of or within, ISO | involved in, IEA
- Irf9 (interferon regulatory factor 9): involved in, IEA
- Kat6a (lysine acetyltransferase 6A): involved in, ISS; IEA; ISO
- Nbeal2 (neurobeachin-like 2): involved in, IEA
- Ncoa6 (nuclear receptor coactivator 6): involved in, ISS; ISO
- Pir (pirin): acts upstream of or within, ISO | involved in, IEA

Genes annotated directly: acts upstream of or within, ISO (19):
Cbfb, Ccr1, Cd101, Cdkn1c, Clec5a, Gata1, Hoxb7, Jak2, L3mbtl3, Lipa, Mir146a, Myb, Plscr1, Pml, Prdx3, Tal1, Thpol1, Tifab, Tirap

Genes annotated directly: involved in, ISO (5):
- Prkx (protein kinase cAMP-dependent X-linked catalytic subunit)
- Kat8 (lysine acetyltransferase 8)
- Tet2 (tet methylcytosine dioxygenase 2)
- Runx1 (RUNX family transcription factor 1)
- Dab2 (DAB adaptor protein 2)

GO term: myeloid cell differentiation
The process in which a relatively unspecialized myeloid precursor cell acquires the specialized features of any cell of the myeloid leukocyte, megakaryocyte, thrombocyte, or erythrocyte lineages.
Identifier: GO:0030099
Parent terms: is a cell differentiation; part of hemopoiesis
Child terms with annotated genes: myeloid leukocyte differentiation (183); thrombocyte differentiation (1); erythrocyte differentiation (126); megakaryocyte differentiation (32); platelet formation (23); myeloid cell development (86)
